Organism: Rattus norvegicus
Source: Gene Ontology annotations
Aspect: biological process
Evidence codes: IBA biological aspect of ancestor; IEA electronic annotation; ISO sequence orthology; ISS sequence or structural similarity

Genes annotated directly (11):
- Eif2b1 (eukaryotic translation initiation factor 2B subunit alpha): involved in, ISO; ISS PMID:27023709
- Eif2b2 (eukaryotic translation initiation factor 2B subunit beta): involved in, ISO; ISS PMID:27023709
- Eif2b3 (eukaryotic translation initiation factor 2B subunit gamma): involved in, IBA; ISO; ISS PMID:27023709
- Eif2b4 (eukaryotic translation initiation factor 2B subunit delta): involved in, IBA; ISO; ISS PMID:27023709
- Eif2b5 (eukaryotic translation initiation factor 2B subunit epsilon): involved in, IEA; ISO; ISS PMID:27023709
- Eif2s2 (eukaryotic translation initiation factor 2 subunit beta): involved in, ISO
- Eif2s3 (eukaryotic translation initiation factor 2 subunit gamma): involved in, ISO; ISS PMID:31836389
- Eif3i (eukaryotic translation initiation factor 3, subunit I): involved in, IBA; IEA
- Eif3m (eukaryotic translation initiation factor 3, subunit M): involved in, IBA; IEA
- Eif4a1 (eukaryotic translation initiation factor 4A1): involved in, ISO
- Eif4a2 (eukaryotic translation initiation factor 4A2): involved in, IBA

Genes annotated directly: involved in, IEA (13):
- Eif3e (eukaryotic translation initiation factor 3 subunit E)
- Eif3k (eukaryotic translation initiation factor 3, subunit K)
- Eif3el1 (eukaryotic translation initiation factor 3, subunit E like 1)
- Eif3g (eukaryotic translation initiation factor 3, subunit G)
- Eif3h (eukaryotic translation initiation factor 3, subunit H)
- Dcdc2b (doublecortin domain containing 2B)
- Eif3f (eukaryotic translation initiation factor 3, subunit F)
- Eif3d (eukaryotic translation initiation factor 3, subunit D)
- Eif3j (eukaryotic translation initiation factor 3, subunit J)
- Eif3b (eukaryotic translation initiation factor 3, subunit B)
- Eif3l (eukaryotic translation initiation factor 3, subunit L)
- Eif3c (eukaryotic translation initiation factor 3, subunit C)
- Eif3a (eukaryotic translation initiation factor 3, subunit A)

Further genes annotated to more specific terms (12):
- Denr (density regulated reinitiation and release factor)
- Dhx29 (DExH-box helicase 29)
- Eif2d (eukaryotic translation initiation factor 2D)
- Eif2s3y (eukaryotic translation initiation factor 2, subunit 3, structural gene Y-linked)
- Eif4ebp1 (eukaryotic translation initiation factor 4E binding protein 1)
- Eif5 (eukaryotic translation initiation factor 5)
- Mcts1 (MCTS1, re-initiation and release factor)
- Mif4gd (MIF4G domain containing)
- Mtif2
- Rbm4 (RNA binding motif protein 4)
- Rps2 (ribosomal protein S2)
- Slbp (stem-loop histone mRNA binding protein)

GO term: cytoplasmic translational initiation
The process preceding formation of the peptide bond between the first two amino acids of a protein in the cytoplasm. This includes the formation of a complex of the ribosome, mRNA or circRNA, and an initiation complex that contains the first aminoacyl-tRNA.
Identifier: GO:0002183
Parent terms: is a translational initiation; part of cytoplasmic translation
Child terms with annotated genes: formation of translation preinitiation complex (9); formation of cytoplasmic translation initiation complex (16); translation reinitiation (3); cap-independent translational initiation (2); cap-dependent translational initiation (3)
